Organism: Mus musculus
Source: MSigDB 2026.2.Mm, Mammalian Phenotype Ontology

Members (16):
Azi2 Batf3 Bcl11a Fcgr1 Il13 Il1rn Il4 Jak3 Mir142hg Myd88 Pirb Runx3 Tarm1 Tnfsf15 Traf6 Vdr

Gene set: MP_ABNORMAL_DENDRITIC_CELL_DIFFERENTIATION
atypical production of or inability to produce a cell of hematopoietic origin, typically resident in particular tissues, specialized in the uptake, processing, and transport of antigens to lymph nodes for the purpose of stimulating an immune response via T cell activation
Exact source: MP:0008115
